Kinase: CDK12 (cyclin dependent kinase 12)
Organism: Homo sapiens
Source: KEA3, prePPI library
Content: binding partners predicted by PrePPI

Interacting proteins (336):
JAK2, TRIM28, CDK5R2, LMTK3, MAP2K7, CTNNB1, PTK2, SRRM2, CCNT2, MAP3K11, APP, CACNB3, CCNB1, STK4, CBX5, ATXN1, CDK20, EIF2AK2, MYO3A, MBP, MGMT, MEX3B, RIPK1, SRPK1, ABI2,
MAP4K4, ATXN2L, IGF1R, SSH2, NLK, EIF2S1, GRK5, DYRK1A, CCND2, TAF1, PAXIP1, TAOK1, TBCK, ASH1L, CLK2, PRKACA, STAT3, GARRE1, EPHA4, RYK, CDK1, KDR, MAPK11, LATS1, PRKDC,
TRPM7, CCNA2, CABLES1, RAD50, SNW1, MAP3K13, ACVR1B, PIK3R1, STK26, CSNK2A2, PDGFRA, ZBED4, SON, KALRN, PHKG2, TDRD3, ELAVL1, SCAF4, CSNK2A1, MASTL, ROCK1, CDK12, YES1, CTR9, CUL3,
PPP1R12A, PRKCA, LRRK2, TRIM24, BARD1, ITK, HSP90AA1, MARK2, CABLES2, CCNG1, KSR1, DLG1, CREB1, GRK2, MAPKAPK2, SMG1, YWHAB, MAPK15, AURKA, WNK1, PKN2, MARK3, JAK1, ARID4B, CDK9,
NEDD4, LYN, SRPK2, MAP3K12, TAOK3, BAZ1B, STK25, NEK4, CDK4, CLK4, MAPKAPK5, CLK1, PRP4K, RBL1, CCNA1, FNBP1L, INTS2, ATXN2, RPS6KA2, PFAS, ARAF, STK3, ACAA1, MAPK9, ZAP70,
MAPRE1, BMPR2, MOB1B, MED1, HDAC1, CDK5, EIF2AK1, YWHAZ, MAP3K3, GRB2, ATM, ARRB2, DNMT1, CSNK1A1, SMURF1, ILF3, OXSR1, ABI1, HSPA4, CDK8, PAK2, IRAK1, ULK1, STK35, CRKL,
NCK1, SMG5, NEK2, CSNK2A3, PRKCQ, CDK6, BRCA1, WAC, CLK3, TLK2, NTRK3, KIT, EWSR1, CCNT1, YWHAH, GSK3A, CCNC, CCNH, SCYL2, ALK, SIRT1, MAP3K14, CCND3, TRAF6, CSNK1E,
CSNK1G2, PDPK1, SRC, PIK3R4, ERBB2, MAP3K21, ATR, MAPK14, STK17A, RPL27A, LMTK2, TNIK, IRAK3, RBM39, RNPS1, INSR, RPS6KB1, NEK9, PRKAA1, GSK3B, PHIP, CHUK, AKT1, MAP2K4, EZR,
CDK2, YWHAQ, BRAF, YWHAE, CCNY, MAP3K4, MAPK1, CHEK1, MAPK12, CSNK1G1, MAP2K1, MKNK1, SIN3A, PTPN11, TP53, RPL14, PRKCB, TP53BP2, STAT1, RAD23B, VPS51, CCNE2, ZNF606, EIF2AK3, UHMK1,
BMX, MAP3K7, ABL1, PRPF40A, CILK1, ARHGEF12, FGFR2, SRSF1, CDK17, HECTD1, CCND1, CDKL5, JUN, ACVR1, MYO3B, LCK, INSRR, MAP3K5, VRK1, MAPK8IP3, EHMT1, FER, USP7, MAP3K9, ARHGEF7,
ERN1, MAP4K5, PSIP1, PLK4, YWHAG, PLK1, PDGFRB, SFN, EP300, EGFR, SUPT16H, CCNK, TGFBR1, MAP2K3, HIPK1, RPS6KC1, CCNF, CAMK2B, RAF1, CDK5R1, CDK7, AXIN1, DYRK2, MAK, PRPF4,
MIA3, MRE11, VCP, MTA2, TRIB3, ABL2, MAPK8, RASA1, CNPPD1, CAMKK2, CSNK1D, PRKCI, MAPK6, FRS2, MAP2K6, MAPK7, SRSF2, CAD, MYC, CDK13, MAPK13, STK11, NBN, CCNE1, MTOR,
CREBBP, MAP3K1, LIMK1, SUMO2, IPPK, BCLAF1, PIM1, RPS6KA3, CSK, HSP90AB1, PIN1, FYB1, EPHB1, MAP3K10, PRKD1, CCNL2, PAK1, BTK, ELOA, PLS3, TLK1, CIP2A, SLK, VRK2, TNRC6A,
LMTK1, GRK1, ACVR2A, TRIO, SYK, NFKB1, POLR2A, IKBKB, FYN, MACF1, MAP3K2
